# RoL2

Organism: Danio rerio
Source: ZFIN single-gene phenotypes, by affected structure or process
Aspect: zebrafish anatomy

Hindbrain interneuron that is part of rhombomere 2 with 4 lateral neurons in each hemi-rhombomere.

Genes whose perturbation gives this phenotype (3):
- dcc (DCC netrin 1 receptor): (commissural neuron axon guidance decreased occurrence) dcc<tm272b/tm272b>; j1229aGt (TL) ZDB-PUB-190620-11
- notch1a (notch receptor 1a): (increased amount) notch1a<b420/b420> (AB) ZDB-PUB-010813-2; (increased amount) notch1a<b638/b638> (AB) ZDB-PUB-010813-2; (increased amount) notch1a<tp37/tp37> (AB) ZDB-PUB-010813-2
- pbx4 (pre-B-cell leukemia transcription factor 4): (increased amount) pbx4<b557/b557> ZDB-PUB-011109-11

Identifier: ZFA:0005198
Synonyms: rostral lateral 2 interneuron 
Parent terms: is a hindbrain interneuron; is a reticulospinal neuron; part of rhombomere 2
